autosomal recessive nonsyndromic deafness 66
Xenopus tropicalis, Alliance of Genome Resources disease annotations

An autosomal recessive nonsyndromic deafness that has material basis in mutation in the DCDC2 gene on chromosome 6p22.

Identifier: DOID:0110517
Synonyms: autosomal recessive deafness 66; AUTOSOMAL RECESSIVE NONSYNDROMIC HEARING LOSS 66; DFNB66
Parent terms: is a autosomal recessive nonsyndromic deafness
Evidence codes: IEA electronic annotation

Associated genes (1):
- dcdc2 (doublecortin domain containing 2): implicated via orthology, IEA based on DCDC2 (Hsa)
